xanthinuria type I
Xenopus laevis, Alliance of Genome Resources disease annotations

A xanthinuria characterized by isolated deficiency of xanthine dehydrogenase that has material basis in homozygous or compound heterozygous mutation in the XDH gene on chromosome 2p23.

Identifier: DOID:0070452
Synonyms: HEREDITARY XANTHINURIA TYPE 1; XAN1
Parent terms: is a xanthinuria
Evidence codes: IEA electronic annotation

Associated genes (2):
- xdh.L (xanthine dehydrogenase L homeolog): implicated via orthology, IEA based on XDH (Hsa)
- xdh.S (xanthine dehydrogenase S homeolog): implicated via orthology, IEA based on XDH (Hsa)
